# cytoplasmic ribonucleoprotein granule (GO:0036464)

Organism: Drosophila melanogaster
Source: FlyEnrichr library GO Cellular Component 2018
Set type: genes annotated to a Gene Ontology cellular component

Genes (77):
Fs(2)Ket, Patr-1, DCP1, pcm, pgc, Dcps, CG17768, me31B, squ, shu, Fmr1, Helz, tud, aub, roq, vas, Ge-1, papi, smg, Pop2, 4E-T, Hrb27C, CG6701, gw, mael,
Dis3l2, krimp, CG11263, Yp3, CG17068, Polr2G, Mt2, stau, vls, Rcd-1, DCP2, lig, Mov10, armi, PAN2, cup, Polr2D, exu, CG10418, Rcd-1r, eIF4E1, Not3, qin, tral, LSm3,
CG15262, Edc3, CG9344, bel, Rga, AGO3, TER94, SNRPG, zuc, vret, tej, PAN3, pAbp, spn-E, osk, bru1, tapas, eIF4A, Not1, LSm1, PyK, Pos, CG4612, Tm1, Atx2,
poe, jub
